microRNA set: muscle tissue development (GO:0060537)
Species: Homo sapiens
Database: miEAA, GO Annotations indirect mature

microRNAs (67):
- hsa-miR-133a-5p
- hsa-miR-4742-5p
- hsa-miR-6875-3p
- hsa-miR-4692
- hsa-miR-4315
- hsa-miR-6804-5p
- hsa-miR-4269
- hsa-miR-6715b-5p
- hsa-miR-6131
- hsa-miR-8052
- hsa-miR-27a-3p
- hsa-miR-3132
- hsa-miR-4659a-3p
- hsa-miR-4650-3p
- hsa-miR-3199
- hsa-miR-155-5p
- hsa-miR-7159-3p
- hsa-miR-519d-5p
- hsa-miR-4514
- hsa-miR-6755-5p
- hsa-miR-3129-5p
- hsa-miR-27b-3p
- hsa-miR-6737-3p
- hsa-miR-142-3p
- hsa-miR-192-3p
- hsa-miR-6889-3p
- hsa-miR-128-3p
- hsa-miR-5008-3p
- hsa-miR-6508-3p
- hsa-miR-513a-5p
- hsa-miR-3529-5p
- hsa-miR-1277-5p
- hsa-miR-3161
- hsa-miR-3145-5p
- hsa-miR-4640-5p
- hsa-miR-4451
- hsa-miR-7157-3p
- hsa-miR-379-5p
- hsa-miR-6884-3p
- hsa-miR-599
- hsa-miR-502-3p
- hsa-miR-4659b-3p
- hsa-miR-122b-5p
- hsa-miR-4726-5p
- hsa-miR-199b-3p
- hsa-miR-365b-5p
- hsa-miR-103a-2-5p
- hsa-miR-587
- hsa-miR-365a-5p
- hsa-miR-199a-3p
- hsa-miR-3681-3p
- hsa-miR-4482-3p
- hsa-miR-124-3p
- hsa-miR-1306-5p
- hsa-miR-197-5p
- hsa-miR-569
- hsa-miR-1-3p
- hsa-miR-767-5p
- hsa-miR-1207-3p
- hsa-miR-4255
- hsa-miR-335-5p
- hsa-miR-6807-5p
- hsa-miR-122-5p
- hsa-miR-1244
- hsa-miR-138-5p
- hsa-miR-216a-3p
- hsa-miR-501-3p
